# ASCL3 (achaete-scute family bHLH transcription factor 3)

Organism: Homo sapiens
Source: ChEA3 tissue library, brain
Content: genes co-expressed with the factor in samples of this tissue

Co-expressed genes (300):
RP11-63K6.5, RP11-402P6.2, LA16C-2F2.5, PHKBP2, MAGEA13P, RP11-349F21.1, AC013467.1, RPS17P17, TRAJ34, TRAV31, TRAJ29, OR5M10, RP1-60G11.1, RP11-397K18.1, LL0XNC01-177E8.2, RP11-521F1.1, CTD-2335L22.6, RP5-905H7.4, TRBV23OR9-2, CTC-360J11.6, CYCTP, RPS27P18, RP11-114H7.3, OR4Q2, ELOCP9,
CTC-360J11.5, CTD-3051L14.14, RP11-421N10.1, MTND6P11, TRAJ17, RP11-467I20.4, OR5BM1P, RP11-790I12.4, MTND5P34, RP11-439I14.3, AC007274.5, WI2-88277B6.1, TRBV22OR9-2, MTND4LP21, AC083760.1, SIGLEC21P, AC092384.1, AC012075.1, PPIAP17, RP11-557C9.3, OR1E3, IGKV1OR2-3, OR5W2, RP1-232L22__A.1, RP11-73B8.3,
TRAJ35, OR6C72P, TRAJ45, CDY11P, RP11-133L14.2, RP11-564C4.4, OR7H2P, SMUG1P1, SEPTIN14P1, B3GNTL1P2, RP1-91N13.1, OR4A48P, RP11-138A23.1, RP4-724P12.2, RPS29P25, CDRT15P5, RP11-380D15.2, OR4A13P, UBL5P3, RP11-510M2.8, OR8J3, OR1M4P, AC009237.6, RP11-435I3.1, RP11-419N10.6,
AC138472.4, RP11-153F5.2, RP11-510N19.3, DUX4L12, RBMY2UP, SNRPGP20, TRIM60P15, TRAJ25, MTND6P8, NDUFB2P1, RP11-347H15.6, UGT1A2P, RP1-232L24.5, CYP2C59P, AP000648.6, AL591704.9, RP11-344G13.2, TUBBP11, MTND4P17, IGHV3OR15-7, IGHVIII-67-2, COX6B1P7, TRAJ50, AC007967.4, RP11-266I3.7,
OR5J2, RP11-864G5.7, TRAJ60, ART2BP, RPL35AP12, USP9YP15, RP11-646E18.3, TRAJ9, MPTX1, AC053503.2, FTH1P6, AC005794.1, RP5-964H19.4, RP1-207H1.2, RP11-100N3.2, MTND1P12, RP11-413N13.1, OR5T3, MTND6P20, RP11-183E24.1, AP000403.3, USP9YP17, ELOCP17, AC114755.2, AC015818.6,
RP11-793L10.1, AC005626.3, RP11-275O4.4, RP11-169E6.3, B4GALNT2P1, LCE2D, DUX4L1, DUX4L2, DUX4L3, DUX4L5, DUX4L6, RP1-90J4.2, PYY3, AC011233.2, PGBD4P1, RP11-665E10.1, RP11-225B17.1, DNAAF11P1, AC009892.5, HMGN1P5, IGHVIII-25-1, TAAR7P, CT476828.1, CT476828.10, CT476828.12,
CT476828.13, CT476828.14, CT476828.16, CT476828.17, CT476828.18, CT476828.19, CT476828.2, CT476828.23, CT476828.24, CT476828.25, CT476828.3, CT476828.4, CT476828.6, CT476828.9, FTH1P9, HPRT1P3, TRDJ4, OR6N2, GS1-388B5.6, RP1-93L7.4, RP5-1014O16.9, AC006445.1, XXBAC-BPG118E17.10, RAB11AP2, RP11-443C10.3,
CDY19P, IGLVV-58, IGFL1P2, TRAJ58, LL22NC03-48A11.14, AC012306.2, RP11-344N17.13, SPRR2C, IGHVIII-5-2, IGKV7-3, H2ACP1, OR7G15P, KRTAP23-1, RP11-160K17.1, RP11-136B18.1, IGHV3OR16-16, NUP210P2, IGHV3-50, RP11-665E10.3, RP11-427G18.1, RP11-168J5.2, RP11-450H5.4, RP11-37O16.8, RP5-1004I9.2, YAP1P2,
MRPS17P3, BTG4P1, CTD-2151L9.2, GARIN3P1, RP11-539E17.3, OR5T1, OR5J7P, MTND3P24, RP11-23B5.2, RP11-468N14.8, AC127391.3, RPL37P21, CTC-461H2.2, RP13-77O11.12, GS1-388B5.8, RP11-467N20.11, RP5-862K6.4, GU182357.5, EEF1A1P40, IGHV1-17, RP11-338N12.1, CT47A6, IGHVII-67-1, IGLJ4, HSFY6P,
TRAJ20, IGLVV-66, RP11-289E15.1, MTND4LP31, CH17-184J24.3, CH17-184J24.4, CH17-220P3.1, CH17-220P3.2, CH17-220P3.3, RP11-468N14.4, CH17-212P11.6, RP11-373F14.2, REXO1L5P, MTND1P30, TSPY25P, RP11-27G13.5, RFPL4AP7, RP11-140C18.2, CRPP1, RP4-655L22.5, IGKV2-18, BRK1P2, IGLC4, RP11-73B2.3, RP11-726G23.6,
RP11-359P14.3, MTND1P1, IGHVIII-67-3, IGHJ3P, RP13-77O11.11, RP11-686N4.1, RP11-566H16.1, CASP1P1, ELOCP35, AC007967.2, RP11-390C19.1, RP11-303G3.10, RP11-395E19.5, RP11-370P15.1, CH17-60O17.1, TSPY18P, TSPY19P, RAB9AP4, ELOCP12, ELOCP6, RP11-32B5.4, RP11-586K12.7, AC005042.1, AC006499.9, AC008622.1,
AC010518.2, AC011380.1, AC012363.1, AC016734.1, AC022210.1, AC026449.1, AC055866.1, AC063956.1, AC063956.2, AC069499.1, AC073130.2, AC098784.1, AC104581.1, AC105009.1, AL135842.1, AL138751.1, AL158839.1, AL162426.1, AL356135.1, AP001888.1, CH17-184J24.5, CR759815.1, CR847794.1, CT476828.15, CT476828.7
